Gene list: Granulomatous Inflammation MP:0002500
Species: Mus musculus
Database: Enrichr library MGI Mammalian Phenotype Level 4 2024
Set type: genes associated with a phenotype
Resource: http://www.informatics.jax.org/

Genes (27):
Il5, Ctsl, Tnfrsf1a, Tpx2, Zc3h12a, Oma1, Il9, Cebpb, Scd1, Il4, Il4ra, Clec4d, Bmp8a, Il31ra, Spp1, Cybb, Ncf1, Il1rl1, Hr, Il1rn, Il23a, Agpat2, Rgs16, Il21r, Ccr1,
Il13, Bmp5
